Set: BEN
Species: Homo sapiens
Database: Enrichr library Pfam Domains 2019
Set type: genes whose proteins contain a domain or belong to a family
Resource: https://pfam.xfam.org/

Genes (9):
- BEND3 (BEN domain containing 3)
- NACC2 (NACC family member 2)
- BEND5 (BEN domain containing 5)
- BEND7 (BEN domain containing 7)
- NACC1 (nucleus accumbens associated 1)
- BEND2 (BEN domain containing 2)
- BEND6 (BEN domain containing 6)
- BANP (BTG3 associated nuclear protein)
- BEND4 (BEN domain containing 4)
